microRNA set: vesicle tethering complex (GO:0099023)
Species: Mus musculus
Database: miEAA, GO Annotations indirect mature

microRNAs (15):
- mmu-miR-466k
- mmu-miR-3100-3p
- mmu-miR-466a-5p
- mmu-miR-466e-5p
- mmu-miR-1198-5p
- mmu-miR-466p-5p
- mmu-miR-466d-5p
- mmu-miR-297a-5p
- mmu-miR-297c-5p
- mmu-miR-511-3p
- mmu-miR-297b-5p
- mmu-miR-466l-5p
- mmu-miR-542-3p
- mmu-miR-466i-5p
- mmu-miR-1187
